MP_ABNORMAL_LYMPH_NODE_MORPHOLOGY
Mus musculus, MSigDB 2026.2.Mm, Mammalian Phenotype Ontology

any structural anomaly of the oval or bean shaped bodies located along the lymphatic system that consist of densely packed lymphocytes, lymph fluid and connective tissue, and is the site where acquired immune responses are launched

Exact source: MP:0002339

Members (668):
Nhlh1 Tceal3 Gmppa Bcl6 Gpc1 Pkp3 Trim33 Lipa Mfsd1 Krt34 Tnfsf11 Slc52a2 Cyp27b1 Zfp14 Glyr1 Cebpe Trat1 Gm4922 Ywhaz 1700025G04Rik Vps13b Txnip Rab11fip2 Ebf1 Cacna1g
Cd200 Arhgef6 Plppr5 G6pd2 Nfkb2 Zfp91 Zkscan7 Skic8 Golph3 Yy2 Thoc6 Pdgfra Rcbtb2 Foxo3 Erlec1 Iigp1c Gpcpd1 Fubp1 Rgl1 Ano2 Padi4 Paxx Man2b2 Dync1li1 Csmd3
Atp2b4 Fgf3 Acoxl Zc3h12a Obp2b Abca5 Clcnkb Katnal1 B4gat1 Fpr2 Pcsk9 Aicda Atp2c2 Smad3 1700034E13Rik Rag1 Foxn1 Mtap Vamp4 Tk1 Eif2d Il15ra Cd3g Myc Impact
Adnp2 H2-Ab1 Lrrtm2 Rassf5 Alg6 Slc17a8 Pmm2 Ltb Ptprz1 Awat2 Aass Tcaf2 Cytip Pan3 Cd40lg Ppp2r2d Alox15 Sult1a1 Snord50a Pdcd6ip Drgx Tekt1 Mpp1 Luc7l Il7r
Ppp2r5c Ptprcap Ctps1 Tm9sf2 Afdn Atp1a1 Pten Nod2 Tedc1 Eppin Ptp4a2 Gpr132 Pglyrp4 Irf8 Ddx46 Card11 Smcr8 Prf1 Fasl Hpgds Ankrd49 Rlim Nucb1 Cd74 Metrn
Psmb10 Cyp2d22 Spred3 Spred1 Lrrc30 Pvrig Fbxo25 Ppp4r3b Aloxe3 Ciita Tgfb1 Gba1 Tnk2 Tle4 Ggh Serac1 Fcgr2b Ap5m1 Zc3h12c Birc3 Il25 D630045J12Rik Chst2 Mrpl12 Tdp1
Esr1 Pepd Npas2 Mboat2 Sfmbt2 Clasp1 Afg2b Slc6a6 Bend4 Ptprc Prkdc Gimap5 Abhd17c Ncf1 Slc29a3 Polr1b Nt5c3 Nkx2-3 Gp2 Plg Mgat2 Cars1 Trak2 Tincr Lamp3
Syngr1 Nfatc2 Socs1 Fkbp11 Il18bp Col26a1 Hook2 Icos Il34 Pdcd1lg2 Itgb2 Pcdha2 Fgf20 Unc80 Zbtb42 Dclre1c Rbm22 Fam221a Sh2b3 Ctnnb1 Ikzf1 Ube4a Rnase12 Cdkn1a Phactr1
Cndp2 Zfp354a Ccl25 Diaph1 Epha2 Cdkn2b Irf4 Cand1 Stim1 Mgrn1 Cxcl1 Foxp3 Btf3 Irf2 Mreg Lrfn2 Def6 Pi16 Pla2g5 Ifi44 Nucks1 Gsdma3 Ccdc88b Fbxw20 Tpp2
Galnt1 Fbxw10 Tagap1 Plcb1 Crat Krt5 Pou2af1 Morc4 Parva Hgsnat Ctla4 Cdkn2c Jak3 Cacnb4 Mmd Itga6 Or9g4 Calu Eef1a2 Ank1 Nfe2l2 Smim23 Nos3 B3gnt5 Spata31f3
Chst4 Crlf2 Satb1 Dcaf5 Cd40 Guca2a Tmem116 Pabir2 Cep85l Hook1 Nell1 Slitrk5 Traf3ip2 Gls2 Cyld Unc13d Esr2 Stag1 Il1rl2 Cebpb Cxcr4 Gcnt1 Sox14 Angptl3 Il2rg
Kat8 Pcdhb13 Kmt2e Ces1c Hoxc13 Sugp1 Pik3c2a Arhgap45 Tmem184b Prss47 Rorc Nat8f2 Naa10 Ltbr Zeb1 Slc37a2 Adamtsl3 Tank Tcirg1 Ipo7 Dach2 Runx3 Btnl4 Zcwpw1 Rc3h1
Rnase11 H2-Aa Stat1 Ccr9 Sec24b Ms4a12 Cntn5 Sit1 Cd4 Clec4a2 Duox2 Skida1 Dck Tmem86a Tgfb3 Angpt2 Cbfb Rab13 Pole2 Mefv Tomm6 Mogs Nmnat2 Znhit6 Ptpn2
Il2ra Mtmr11 Coro1a Id2 Tnfsf15 Zcchc4 Nox4 Kcnh8 Flt3 Sun5 Col6a3 Msto1 Lgals9 Gpatch3 Scarb2 Sgpl1 Mical2 Hmbox1 Slc35c1 Dsp 6430548M08Rik Slc10a5 Amtn Chd2 Ccr7
Ablim3 Fkbp4 Art1 Pole4 Lmod3 Ptgs2 Foxr1 Hr Il15 Traf2 Sh3bp2 Tbxa2r Cxcr2 Amelx Ung Prl7d1 Arhgap10 Lpin2 Ptpn22 Naa25 Iqcm Inpp5d Dock2 Itgal Ighm
Inmt Slc9b1 Tnfrsf11a Kyat3 Plekha5 Mmachc Arfip1 Krt28 Sall3 Or1e32 Nek2 Adamts9 Paip1 Cox19 Trex1 Npy1r Cbl Katnal2 Wdr62 Cpq Nup155 Disp3 Rac1 Tyro3 Dusp16
Snord50b Pdlim7 Rrm2b Pstpip2 Cxcl13 Nlk Tnfsf12 Pak5 Tmem74 Pik3cd Obox7 S1pr3 Proser2 Hk3 Nhsl2 Pebp1 Pip Polb Ccdc18 Cecr2 Hsf2bp Ryr2 Rnpepl1 Sox21 Dennd1b
Zap70 Dsg4 Rag2 Trim58 Satb2 Cd37 Atl3 Macroh2a2 Ampd1 B4galt5 Gtpbp2 Rasgrp1 Gpr155 Pdk2 Zfp36 Col10a1 Cpvl Traf1 Ptger1 Peli1 Kcnmb4 Rbm10 Fsd2 Zbtb46 Btc
Spop Baat Ppp2r5a Dnah2 Vav1 Pramel1 Il2rb Gsdmc Chuk Asah1 Trap1 Mcm4 Nfatc3 Zc3h12b Reln Dip2c Armcx1 Esrp2 Golt1b Sell Chchd7 Chst3 Trp53 Tom1l2 Il2
Rnf208 Nos2 Lsm8 Osbp Lrrc56 Gt(ROSA)26Sor Cdca7l Gnl2 Pld4 Top3b Gnptab Brap Mcl1 Fmo3 Shld1 Traf6 Slc22a7 Tnfsf13b Adck1 Nfkb1 Zfp503 Rhag Rpl12 Tmem237 Tnfrsf1a
Ccnb1ip1 Sufu Me1 Tnfaip3 Tnfrsf11b Bloc1s6 Ripk1 Msmb Ptgis Tnfrsf13b Trim21 Iglon5 Thnsl2 Tox Rnf223 Jun Acvr1b Trp63 Pdia6 Ddost Klhl6 Tsc22d2 Dipk2b Tnf Cd247
Nedd9 Pbx1 C9orf72 Fas Akap13 Mgl2 Sphk1 Ubtf Bcl3 Chd8 Wdfy3 Atp6v1b2 Bst2 Carmil3 C1qtnf1 Tmem209 Abcb9 Stoml1 Fut7 Polr3a Cxcr5 Pck2 Sharpin Relb Ccrl2
Rgs3 Il6st Wipf1 Btk Sidt1 Angptl4 Foxc2 Xrcc6 Edc3 Trp53inp2 Bhlhe40 Gm10851 Pgbd1 Spred2 Mark2 Traf7 Il7 Rel Ulk3 Fat3 Nckap1l Mmp15 Rnf34 Mmp2 Btbd2
Gramd2a Gpbar1 Erlin1 F2r Gapvd1 Lbr Mbd2 Col9a3 Prkch Rsad1 Serpine1 Nfkbiz Tnip1 Thtpa Nlrp3 Ids Cobll1 Tbx3 Nol3 Rnf135 Plcd1 Ppl Bpi Tppp3 Fam227b
Atm Ism1 Tbc1d7 Hmox1 Krt27 Cpxm1 Fabp2 Slc38a7 Abce1 Slc2a5 Polrmt Heph Dnai2 Cyrib Tns2 Lyn Ano6 Nnat Mfap4 Styxl2 Alkbh1 Fam161b Mllt10 Alad Limk1
Lcp2 Ifng Chsy1 Rras2 Zfand6 Mink1 Prkcd Lat Lta Naa38 Map3k14 Aspscr1 Bcl2 Arrdc4 Cish Fzd9 Runx1 Phf20l1 Nrsn2 Ppfibp2 Cyp19a1 Mir146 Ctsl Fbxw9 Spta1
Hprt1 Zfp142 Rnf128 Efnb2 Irf3 Flt3l Phrf1 Ap4e1 Xrcc5 Tlr4 Eya2 Cngb3 Kcnab2 Hephl1 Muc2 Clptm1 Il10rb Cadps2
